Organism: Homo sapiens
Source: miEAA, NPInter mature

microRNAs (4):
hsa-miR-149-3p, hsa-miR-3064-3p, hsa-miR-375-3p, hsa-miR-6504-3p

microRNA set: NONHSAG028108
